Organism: Sus scrofa
Source: Gene Ontology annotations
Aspect: biological process
Evidence codes: IEA electronic annotation

Genes annotated directly (1):
- SNCA (synuclein alpha): involved in, IEA

GO term: negative regulation of dopamine uptake involved in synaptic transmission
Any process that stops, prevents, or reduces the frequency, rate or extent of the directed movement of dopamine into a presynaptic neuron or glial cell.
Identifier: GO:0051585
Synonyms: down regulation of dopamine uptake involved in synaptic transmission; down-regulation of dopamine uptake involved in synaptic transmission; downregulation of dopamine uptake involved in synaptic transmission; negative regulation of dopamine import involved in synaptic transmission
Parent terms: is a negative regulation of neurotransmitter uptake; is a regulation of dopamine uptake involved in synaptic transmission
Regulates: negatively regulates dopamine uptake involved in synaptic transmission
